PTK2B (protein tyrosine kinase 2 beta)
Homo sapiens, KEA3, prePPI library

Content: binding partners predicted by PrePPI

Interacting proteins (1976):
AAMP, AANAT, ABAT, ABCA3, ABHD2, ABI1, ABI2, ABI3, ABL1, ABL2, ABR, ABTB1, ABTB2, ACACA, ACAP1, ACAP2, ACAP3, ACSL5, ACTA1, ACTB, ACTN1, ACTN2, ACTN3, ACTN4, ACVR1,
ACVR1B, ACVR1C, ACVR2A, ACVR2B, ACVRL1, ADA, ADAM10, ADAM15, ADAM17, ADAP1, ADAP2, ADCY7, ADD1, ADD2, ADGRG2, ADGRV1, ADM, ADNP, ADORA1, ADORA2A, ADRA1A, ADRA1B, ADRA2A, ADRA2C, ADRB2,
ADRM1, AFAP1L2, AGAP1, AGAP3, AGAP7P, AGER, AGFG2, AGGF1, AGO2, AGRN, AGT, AGTR2, AGXT, AHSG, AIDA, AIF1, AJUBA, AK7, AKAP13, AKT1, AKT2, AKT3, AKTIP, ALDH2, ALDOB,
ALG2, ALK, ALOX5AP, ALS2, AMH, AMHR2, AMOT, AMPH, ANAPC2, ANG, ANGPT2, ANGPT4, ANKH, ANKK1, ANKRD9, ANTXR1, ANXA11, ANXA7, AP2A1, AP2B1, APBB1, APBB1IP, APBB2, APC, APLP1,
APOA1, APOA4, APOA5, APOBEC1, APOE, APP, AQP1, AQP2, AQP9, AR, ARAF, ARAP1, ARAP2, ARAP3, AREG, ARF4, ARFGAP1, ARFGAP2, ARFIP2, ARHGAP10, ARHGAP17, ARHGAP21, ARHGAP26, ARHGAP27, ARHGAP29,
ARHGAP30, ARHGAP33, ARHGAP4, ARHGAP45, ARHGAP5, ARHGAP6, ARHGEF1, ARHGEF10, ARHGEF10L, ARHGEF11, ARHGEF12, ARHGEF15, ARHGEF16, ARHGEF17, ARHGEF18, ARHGEF19, ARHGEF2, ARHGEF26, ARHGEF28, ARHGEF3, ARHGEF33, ARHGEF37, ARHGEF38, ARHGEF39, ARHGEF4,
ARHGEF40, ARHGEF5, ARHGEF6, ARHGEF7, ARHGEF9, ARMC2, ARMC5, ARNT, ARPC1B, ARRB1, ARRB2, ARVCF, ARX, ASAP1, ASAP2, ASAP3, ASB1, ASCL1, ASCL2, ASPH, ATF5, ATG7, ATL3, ATM, ATP1B1,
ATP2A2, ATP4B, ATP5MC3, ATP5PD, ATP6V0A1, ATP6V0C, ATP8B1, ATP8B3, ATXN1, AURKA, AVP, AVPR1A, AVPR1B, AXIN1, AXIN2, AXL, B2M, BABAM2, BAG1, BAG3, BAG4, BAG5, BAIAP2, BAIAP2L1, BAIAP2L2,
BAP1, BARD1, BARHL2, BARX2, BAZ1B, BAZ2A, BCAP31, BCAR1, BCAR3, BCHE, BCL2, BCL2L1, BCL2L13, BCL3, BCL6, BCOR, BCR, BDKRB1, BDKRB2, BEST2, BIN1, BIN2, BIN3, BIRC2, BIRC3,
BIRC6, BIRC7, BLK, BLTP3A, BLTP3B, BLZF1, BMP1, BMP2, BMP2K, BMP7, BMPR1A, BMPR1B, BMPR2, BMS1, BMX, BOLL, BORCS6, BRAF, BRCA1, BRCA2, BRSK2, BSG, BTBD16, BTG2, BTK,
BTRC, C1S, C3AR1, C5AR1, CABIN1, CACNA1A, CACNA1C, CACNA1G, CACNA1H, CAD, CADM1, CADM3, CADM4, CALB1, CALB2, CALCR, CALD1, CALR, CAMK1, CAMK1D, CAMK1G, CAMK2A, CAMK2B, CAMK2D, CAMK2G,
CAMKK1, CAMKK2, CAMKV, CAMLG, CAMSAP3, CAND1, CAP1, CAPN1, CARD11, CARD8, CARD9, CASK, CASP1, CASP10, CASP3, CASP7, CASP8, CASP9, CASS4, CATSPER2, CAV1, CAV3, CBL, CBLB, CBLC,
CBX4, CBY1, CC2D1A, CCDC134, CCDC80, CCDC87, CCDC88C, CCK, CCL11, CCL19, CCL2, CCL24, CCL26, CCL3, CCL5, CCL7, CCM2, CCNA1, CCNA2, CCNB1, CCND1, CCND2, CCND3, CCNE1, CCNG1,
CCNT1, CCR1, CCR2, CCR5, CCR7, CCRL2, CD151, CD27, CD28, CD2AP, CD2BP2, CD38, CD3E, CD4, CD44, CD6, CD63, CD74, CD80, CD81, CD83, CD8A, CD9, CDC34, CDC37,
CDC42BPA, CDC42BPB, CDC42BPG, CDC42EP5, CDC7, CDH1, CDH13, CDH4, CDH5, CDK1, CDK10, CDK11A, CDK11B, CDK13, CDK14, CDK16, CDK17, CDK18, CDK2, CDK4, CDK5, CDK5R1, CDK5R2, CDK6, CDK7,
CDK8, CDK9, CDKL1, CDKL2, CDKL5, CDKN1A, CDKN2A, CDKN2C, CDKN2D, CDO1, CEBPA, CELF1, CELF4, CELSR1, CEP131, CEP43, CFAP100, CFL1, CFLAR, CGAS, CHD1L, CHD7, CHEK1, CHERP, CHRFAM7A,
CHRM1, CHRM5, CHRNA10, CHRNA3, CHRNA4, CHRNA5, CHRNA7, CHRNA9, CHRNB1, CHRNB2, CHRNB4, CHUK, CIRBP, CISH, CIT, CITED1, CKLF, CLCF1, CLCN6, CLEC7A, CLIC4, CLINT1, CLK1, CLK2, CLK3,
CLK4, CLNK, CLSTN2, CMTR2, CNKSR1, CNR1, CNR2, CNTF, COG3, COG7, COL17A1, COL1A1, COMMD9, CORO6, CPAP, CPEB2, CREB1, CREB3, CREB3L1, CREBBP, CRK, CRKL, CRYAA, CSF1, CSF1R,
CSF3, CSK, CSNK1A1, CSNK1D, CSNK1E, CSNK1G1, CSNK1G2, CSNK2A1, CSNK2A3, CSNK2B, CTF1, CTNNA1, CTNNA2, CTNNB1, CTSV, CUL1, CUL3, CUL5, CUL7, CX3CL1, CXADR, CXCL10, CXCL13, CXCL16, CXCR3,
CXCR4, CYBA, CYBB, CYP7B1, CYRIA, CYRIB, CYSLTR1, CYTH1, CYTH3, CYTH4, DAB2, DAG1, DAPK1, DAPK2, DAPK3, DAPP1, DAXX, DAZ1, DAZL, DBNL, DCC, DCLK1, DCLK2, DDR1, DDR2,
DDX1, DDX3X, DDX42, DEAF1, DEF6, DENND5A, DGKA, DGKD, DGKH, DGKK, DGKQ, DGKZ, DHCR24, DIABLO, DIAPH1, DIAPH2, DIAPH3, DISC1, DLC1, DLG1, DLG3, DLG4, DLGAP3, DLL4, DLX1,
DLX2, DLX5, DMAP1, DMC1, DMPK, DMTN, DNAH1, DNAJA3, DNAJC1, DND1, DNM1, DNM2, DNM3, DNMBP, DNPH1, DOC2B, DOCK2, DOCK3, DOCK7, DOCK8, DOK1, DOK2, DOK4, DPYSL2, DRC12,
DRD1, DRD2, DRD3, DRD4, DRD5, DSCAM, DSG1, DSP, DTNA, DTNB, DTX1, DUOX1, DUOX2, DUSP1, DUSP10, DUSP7, DUSP9, DVL1, DVL2, DVL3, DYNC1H1, DYNLL1, DYRK1A, DYRK1B, DYRK3,
ECM1, ECSIT, ECT2, EDN1, EDNRA, EEF2, EEF2K, EFNA1, EFNB1, EFS, EGF, EGFR, EGR1, EGR2, EIF1, EIF2AK1, EIF2AK2, EIF2AK3, EIF2AK4, EIF2B4, EIF2B5, EIF4A3, EIF4B, EIF4G1, EIF5A,
EIF5A2, EIF5AL1, EIF5B, ELAVL1, ELMO1, ELMO3, ENO2, ENOX2, EP300, EPB41, EPB41L1, EPB41L2, EPB41L5, EPB42, EPHA1, EPHA10, EPHA2, EPHA3, EPHA4, EPHA5, EPHA6, EPHA7, EPHA8, EPHB1, EPHB2,
EPHB3, EPHB4, EPHB6, EPO, EPS15, EPS8, ERBB2, ERBB3, ERBB4, ERBIN, ERC1, ERCC6, EREG, ERN1, ERN2, ERRFI1, ESPN, ESR1, ESR2, ESRRA, ETS1, EVL, EWSR1, EXTL3, EZR,
FAF1, FANCI, FARP1, FARP2, FASLG, FBXO5, FCER1A, FCHO1, FCMR, FEM1B, FER, FERMT1, FES, FGA, FGB, FGD1, FGD2, FGD3, FGD4, FGD5, FGD6, FGF2, FGF23, FGFR1, FGFR2,
FGFR3, FGFR4, FGFRL1, FGG, FGR, FHAD1, FHIP1A, FHIP2A, FICD, FIGLA, FKBP1A, FKBP1B, FKBP4, FLNA, FLT1, FLT3, FLT4, FMN2, FMNL1, FMO1, FN1, FNDC3A, FOS, FOSL1, FOXJ1,
FOXO1, FOXO3, FPR1, FRK, FRMPD1, FRMPD2, FRMPD4, FRS2, FSCN1, FSCN2, FTH1, FTH1P19, FTHL17, FTL, FTMT, FUT8, FXN, FXYD1, FYB1, FYN, FZD8, FZR1, GAB1, GAB2, GABBR1,
GAK, GAS7, GATA2, GATA6, GBF1, GCN1, GDF2, GDF9, GFRA4, GH1, GHR, GHSR, GIPC1, GIT1, GIT2, GJA3, GJA5, GJD2, GJD3, GLI2, GLRA1, GMCL1, GMCL2, GMIP, GNA13,
GNA15, GNAI2, GNAO1, GNAQ, GNAS, GNAT3, GNB1, GNB2, GP1BB, GP6, GPAM, GPAT4, GPNMB, GPR12, GPR55, GPR65, GPS2, GPX3, GRB10, GRB2, GRB7, GRIA3, GRIN1, GRIN2A, GRIN2B,
GRIN3B, GRK1, GRK2, GRK3, GRK4, GRK5, GRK6, GRM2, GRM4, GRM5, GRM6, GRM7, GSK3A, GSK3B, GSN, GSPT1, GTF2H1, GUCY2C, GUCY2D, GUCY2F, H1-7, H2AC11, H2AC20, H2AJ, H2AX,
H2BC15, H2BC21, HACD3, HBEGF, HCK, HCLS1, HDAC1, HDAC2, HDAC3, HDAC4, HDAC5, HDAC6, HDAC7, HDAC9, HECTD1, HEMK2, HERC5, HERPUD1, HERPUD2, HEXB, HFE, HGF, HGS, HIP1, HIPK1,
HIPK2, HIPK3, HLX, HMGB1, HMGB2, HNF1A, HNF4A, HNRNPC, HNRNPU, HOMER1, HOOK1, HOXA2, HOXA5, HOXB13, HOXD3, HRAS, HSF1, HSH2D, HSP90AA1, HSP90AB1, HSP90B1, HSPA2, HSPA4, HSPA5, HSPA8,
HSPA9, HSPD1, HTR1B, HTT, HYOU1, ICAM1, ICAM2, ICOSLG, ID2, IFIH1, IFNAR1, IFNAR2, IFNG, IGBP1, IGF1R, IGF2BP1, IGFBP1, IGFBP2, IKBKB, IKBKE, IKBKG, IKZF1, IL11, IL12A, IL12RB1,
IL16, IL17RA, IL19, IL1A, IL1B, IL2, IL20, IL22, IL22RA2, IL4, IL4R, IL6, IL6R, IL6ST, IL7, IL7R, IL9R, ILK, IMPA1, INF2, ING3, ING4, INPP5D, INPP5K, INPPL1,
INS, INSR, INSRR, INTS1, IPCEF1, IQGAP1, IRAK1, IRAK2, IRAK3, IRAK4, IRS1, IRS2, IRX5, ISLR2, ITCH, ITGA2, ITGA3, ITGA4, ITGA5, ITGA6, ITGAE, ITGAV, ITGB1, ITGB1BP1, ITGB2,
ITGB3, ITGB4, ITGB7, ITK, ITPR1, ITPR3, ITPRIP, ITSN1, ITSN2, JAK1, JAK2, JAK3, JPH3, JUN, JUNB, JUND, JUP, KALRN, KAZALD1, KCNA2, KCNA5, KCNIP2, KCNK1, KCNMA1, KCTD13,
KDM4B, KDM6B, KDR, KICS2, KIFAP3, KISS1R, KIT, KLF1, KLF2, KMO, KRAS, KRT14, KRT5, KSR1, KSR2, LAMA3, LAMA5, LAMB1, LAMB2, LAMB3, LAMC1, LAMC2, LATS1, LATS2, LAX1,
LCK, LCP1, LCP2, LDLRAP1, LEF1, LEFTY2, LEP, LEPR, LGALS1, LHX6, LIF, LIFR, LIMA1, LIMK1, LIMK2, LIN28A, LMNA, LMTK1, LMTK2, LMTK3, LPAR2, LPAR3, LPXN, LRP1, LRRC14,
LRRK1, LRRK2, LTB4R, LTBP4, LTC4S, LTK, LYN, LZIC, M1AP, MACROH2A1, MADD, MAEA, MAFG, MAK, MAP1B, MAP1LC3A, MAP2K1, MAP2K2, MAP2K3, MAP2K4, MAP2K5, MAP2K6, MAP2K7, MAP3K1, MAP3K10,
MAP3K11, MAP3K12, MAP3K13, MAP3K14, MAP3K2, MAP3K20, MAP3K21, MAP3K3, MAP3K4, MAP3K5, MAP3K6, MAP3K7, MAP3K8, MAP3K9, MAP4K1, MAP4K2, MAP4K3, MAP4K4, MAP4K5, MAPK1, MAPK10, MAPK11, MAPK12, MAPK14, MAPK15,
MAPK3, MAPK4, MAPK6, MAPK7, MAPK8, MAPK8IP1, MAPK8IP2, MAPK8IP3, MAPK9, MAPKAPK2, MAPKAPK3, MAPKAPK5, MAPKBP1, MAPRE1, MAPRE3, MAPT, MARK1, MARK2, MARK3, MARK4, MARVELD3, MAST1, MAST2, MAST3, MAST4,
MATK, MATN1, MAX, MAZ, MB, MBD2, MBP, MCAM, MCC, MCF2, MCF2L, MCF2L2, MDFI, MDFIC, MDM2, MED6, MEI1, MELK, MEN1, MERTK, MET, MGST1, MIA3, MID1, MINK1,
MKNK1, MKNK2, MLH1, MLKL, MLLT1, MLPH, MMP14, MMP19, MMP3, MMS19, MNAT1, MOS, MPP1, MPRIP, MRE11, MROH1, MROH2B, MRPL48, MSH5, MSN, MSS51, MST1R, MSX2, MTCH1, MTF1,
MTG2, MTOR, MTSS1, MTSS2, MUL1, MUSK, MYC, MYD88, MYH11, MYH2, MYH9, MYLIP, MYLK2, MYO18A, MYO7A, MYO7B, MYO9B, MYOC, MYOD1, MYRF, NAB1, NAB2, NANOS3, NBAS, NBEAL2,
NCF1, NCF1B, NCF2, NCF4, NCK1, NCK2, NCKIPSD, NCOR1, NCOR2, NCSTN, NDEL1, NDFIP2, NDRG1, NDUFS4, NEBL, NECTIN2, NEDD4, NEDD4L, NEDD8, NEDD9, NEK10, NEK11, NEK3, NEK6, NEK9,
NEO1, NEU2, NEURL1, NEUROD4, NF1, NF2, NFKB1, NFKBIA, NFKBID, NFKBIL1, NGEF, NGF, NGFR, NHERF1, NIBAN1, NISCH, NKX2-1, NKX6-1, NLGN2, NLK, NLRP1, NME1, NMI, NMUR1, NOBOX,
NOD1, NOD2, NOL8, NOS1, NOS2, NOTCH1, NOTCH3, NOTCH4, NOX4, NOXA1, NOXO1, NPC1L1, NPHP1, NPM1, NPM2, NPR1, NPR2, NPTXR, NPY5R, NR0B1, NR0B2, NR1H2, NR4A2, NRBP1, NRBP2,
NRG1, NRIP1, NTN1, NTRK1, NTRK2, NTRK3, NTSR2, NUAK1, NUAK2, NUB1, NUCLEOLIN, NUMB, NUMBL, NUP62, OBSCN, OGFR, OPHN1, OPRL1, OPRM1, OS9, OSM, OSTF1, OTOR, OTUD7B, OXSR1,
OXT, OXTR, P2RY2, P4HA1, P4HA2, PABPC1, PACSIN2, PACSIN3, PADI2, PAFAH1B1, PAK1, PAK2, PAK3, PAK4, PAK5, PAK6, PAN2, PAQR7, PAQR8, PARD3, PARD6A, PARD6B, PARN, PARP1, PARP10,
PAX4, PBX1, PCSK1, PCYOX1, PCYOX1L, PDC, PDCD10, PDCD4, PDCD6, PDCD6IP, PDE1B, PDE3A, PDE6G, PDE6H, PDGFB, PDGFD, PDGFRA, PDGFRB, PDIK1L, PDLIM7, PDPK1, PDZD8, PEBP1, PEF1, PEX5,
PFKFB1, PGR, PHIP, PHKG2, PHLDA3, PI4KA, PIAS1, PIAS2, PIAS4, PICK1, PIK3CA, PIK3CB, PIK3CD, PIK3CG, PIK3R1, PIK3R2, PIK3R3, PILRB, PIM1, PIM2, PIM3, PINK1, PITPNM1, PITPNM2, PITPNM3,
PIWIL1, PIWIL2, PKD1, PKD2, PKDCC, PKIA, PKM, PKMYT1, PKN1, PKN2, PKN3, PLA2G1B, PLA2G5, PLAT, PLB1, PLCB1, PLCB2, PLCE1, PLCG2, PLD1, PLD2, PLEC, PLEK, PLEK2, PLEKHA1,
PLEKHA2, PLEKHA7, PLEKHB1, PLEKHG1, PLEKHG2, PLEKHG3, PLEKHG4, PLEKHG4B, PLEKHG5, PLEKHG6, PLEKHG7, PLEKHM2, PLIN2, PLK1, PLK2, PLK3, PLOD1, PLP1, PLPP3, PLPP6, PLPPR4, PLS3, PLXNA3, PML, PNCK,
POLDIP3, POMK, POPDC1, POU3F1, PPARG, PPARGC1A, PPARGC1B, PPFIA1, PPFIA2, PPFIA4, PPP1CB, PPP1R15B, PPP1R2, PPP1R2B, PPP1R2P1, PPP1R9B, PPP2CA, PPP2CB, PPP2R1A, PPP2R2B, PPP3CA, PPP5C, PREX1, PREX2, PRF1,
PRKAA1, PRKAA2, PRKACA, PRKACB, PRKACG, PRKAR1B, PRKAR2A, PRKCA, PRKCB, PRKCD, PRKCE, PRKCG, PRKCH, PRKCI, PRKCQ, PRKCZ, PRKD2, PRKD3, PRKDC, PRKG1, PRKN, PRKX, PRL, PRLR, PROK2,
PRP4K, PRSS2, PRSS3, PSD4, PSEN1, PSEN2, PSKH1, PSMD1, PSMD10, PSMD4, PSME1, PSME2, PSME3, PTCH1, PTEN, PTGER4, PTGS1, PTGS2, PTK2, PTK2B, PTK6, PTPA, PTPN1, PTPN11, PTPN12,
PTPN2, PTPN3, PTPN6, PTPN7, PTPRC, PTPRF, PTPRJ, PTPRK, PTPRN, PTPRQ, PTPRR, PXDN, PXK, PXN, PYCARD, PYGM, PYGO2, PYM1, RAB3A, RAB3D, RABGAP1, RABGAP1L, RAC1, RAC2, RAD23B,
RAF1, RALBP1, RALGAPA1, RALGAPA2, RALGAPB, RALGDS, RAPGEF1, RAPGEF2, RAPGEF5, RAPH1, RARA, RASA1, RASA2, RASA3, RASA4, RASAL1, RASAL3, RASGEF1A, RASGEF1C, RASGRF1, RASGRF2, RASGRP1, RASGRP2, RASGRP3, RASGRP4,
RB1, RB1CC1, RBCK1, RBL1, RBL2, RBM3, RBM38, RBP4, RBPMS, RCAN1, RCOR3, RDX, REC8, RECK, RELA, RELN, REPS2, RET, RGL1, RGL2, RGMB, RGS3, RGS9, RGS9BP, RHOA,
RHOF, RHOG, RHOU, RIF1, RIN3, RINL, RIOX1, RIPK1, RIPK2, RIPK3, RND1, RNF10, RNF123, RNF207, RNF4, RNF41, ROBO1, ROCK1, ROCK2, ROR1, ROR2, ROS1, RP1, RPL26, RPL27A,
RPL35, RPS27L, RPS4X, RPS6, RPS6KA1, RPS6KA2, RPS6KA3, RPS6KA4, RPS6KA5, RPS6KB1, RPS6KB2, RPTOR, RSAD1, RSPRY1, RTKN, RTN4, RXFP2, RXRA, RYK, RYR1, RYR2, RYR3, S100A11, S100A16, S100P,
S1PR2, SAMD4A, SASH3, SBF2, SBK1, SBNO2, SCAP, SCG2, SCRIB, SCYL2, SCYL3, SDC1, SDC2, SDC4, SDF4, SEMA4D, SEMA6C, SERBP1, SERTAD1, SESTD1, SF3A1, SF3A3, SFN, SFRP1, SGK2,
SGK3, SGSM2, SGSM3, SH2B1, SH2B2, SH2D1A, SH2D2A, SH2D3A, SH2D3C, SH3BP5, SH3D19, SH3GL1, SH3GLB1, SH3GLB2, SH3KBP1, SH3RF1, SHB, SHC1, SHC3, SHROOM1, SHROOM2, SI, SIK1, SIK2, SIK3,
SIN3A, SIPA1, SIPA1L1, SIPA1L3, SIRT1, SIVA1, SKAP2, SKI, SLC24A2, SLC2A1, SLC2A4, SLC4A11, SLC6A1, SLC6A18, SLC6A3, SLC8A1, SLC9A1, SLIT2, SLITRK1, SMAD1, SMAD2, SMAD3, SMAD7, SMAP2, SMARCA1,
SMARCA2, SMARCA4, SMARCC2, SMG1, SMG5, SMPD1, SMURF1, SNCA, SNX1, SNX19, SNX27, SNX6, SOCS1, SOCS2, SOCS3, SOCS4, SOCS5, SOCS6, SOCS7, SOHLH1, SOHLH2, SORBS1, SORBS2, SORBS3, SOS1,
SOS2, SOST, SOX10, SOX18, SOX2, SOX8, SOX9, SP1, SP100, SPATA13, SPINK5, SPO11, SPRED1, SPRED2, SPRED3, SPTA1, SPTAN1, SPTB, SPTBN1, SPTBN4, SPTBN5, SQSTM1, SRC, SRD5A3, SRF,
SRGN, SRMS, SRP14, SRP9, SRPK2, SRPX2, SRR, SRRT, STAC, STAMBP, STAP1, STAR, STAT1, STAT2, STAT3, STAT4, STAT5A, STAT5B, STAT6, STIM1, STIM2, STK10, STK11, STK16, STK17B,
STK24, STK25, STK26, STK3, STK31, STK32B, STK32C, STK35, STK36, STK38, STK38L, STK4, STK40, STKLD1, STMN3, STRADA, STRADB, STRN, STUB1, STX12, STX2, STX3, STYK1, SUFU, SUMO1,
SUPT6H, SYDE1, SYDE2, SYK, SYNE2, SYNJ1, SYNM, SYNPO, SYPL2, SYT1, TAC1, TAC3, TACR1, TACR3, TAF1, TAF4, TAF9, TAF9B, TAOK2, TAOK3, TARS2, TBC1D1, TBC1D10C, TBC1D2, TBC1D22A,
TBC1D22B, TBC1D25, TBC1D32, TBC1D8, TBC1D9, TBC1D9B, TBCA, TBCK, TBK1, TCAP, TCF7L2, TCL1A, TDRD1, TDRD6, TDRD7, TEC, TEK, TEKT2, TEPSIN, TESK1, TESK2, TFRC, TGFA, TGFB1, TGFB1I1,
TGFBR1, TGFBR2, TGM1, TH, THBD, THBS1, THY1, TIAM1, TIAM2, TIE1, TJP1, TLK1, TLN1, TLN2, TLR3, TLR4, TLR6, TLR9, TMCC2, TMEM123, TNF, TNFAIP1, TNFAIP8, TNFRSF11A, TNFRSF14,
TNFRSF1A, TNIK, TNK1, TNK2, TNRC6B, TNS2, TNS3, TONSL, TOR1AIP1, TP53, TP73, TPD52L1, TPM1, TPO, TPR, TPT1, TRAF1, TRAF2, TRAF4, TRAF5, TRAF6, TRAPPC9, TRH, TRIB1, TRIB2,
TRIB3, TRIM17, TRIM21, TRIM28, TRIO, TRIOBP, TRIP10, TRIP6, TRPV2, TRPV4, TSC1, TSC2, TSC22D3, TSC22D4, TSPAN2, TSSK1B, TSSK2, TSSK3, TSSK4, TSSK6, TTBK2, TTC14, TTK, TTN, TTYH1,
TUBA4A, TUBB4A, TUBB4B, TUBGCP2, TXK, TXNDC11, TXNIP, TYK2, TYRO3, UBA7, UBD, UBE2B, UBE2D1, UBE2D3, UBE2E1, UBE2E3, UBE2N, UBE2S, UBE2V1, UBE2V2, UBE3A, UBQLN1, UBR2, UBR5, UCHL1,
UCN, UCP2, UHMK1, UIMC1, ULK1, ULK2, ULK3, UNC119, UNC5A, UQCRC1, UROS, USF1, USP2, USP39, USP5, USP9X, UTRN, UTS2R, VARS1, VASH1, VAV1, VAV2, VAV3, VCAM1, VCL,
VDR, VEGFA, VEGFB, VEGFC, VGF, VHL, VKORC1, VMO1, VPS37B, VRK3, VSX1, VTN, WAS, WASF2, WASL, WBP2NL, WDFY4, WEE1, WEE2, WFS1, WIPF1, WNK1, WNK2, WNT11, WNT4,
XCR1, XDH, XIAP, XPO1, XRCC1, YBX2, YBX3, YES1, YWHAB, YWHAE, YWHAG, YWHAH, YWHAQ, YWHAZ, ZAN, ZAP70, ZBTB16, ZDHHC15, ZEB2, ZFP36, ZFYVE28, ZFYVE9, ZGLP1, ZGPAT, ZMIZ1,
ZNF541
